Gene list: Kidney Interstitial fibroblast - Kidney
Species: Homo sapiens
Database: Enrichr library HuBMAP ASCTplusB augmented 2022
Set type: marker genes of a cell type
Resource: https://hubmapconsortium.github.io/ccf-asct-reporter/

Genes (104):
- A2M (alpha-2-macroglobulin)
- ACOX2 (acyl-CoA oxidase 2)
- ACSM2A (acyl-CoA synthetase medium chain family member 2A)
- ADGRF5 (adhesion G protein-coupled receptor F5)
- ADGRL4 (adhesion G protein-coupled receptor L4)
- ADH1B (alcohol dehydrogenase 1B (class I), beta polypeptide)
- AEBP1 (AE binding protein 1)
- AGXT2 (alanine--glyoxylate aminotransferase 2)
- AQP1 (aquaporin 1 (Colton blood group))
- ARHGEF15 (Rho guanine nucleotide exchange factor 15)
- BGN (biglycan)
- BHMT (betaine--homocysteine S-methyltransferase)
- C1QTNF5 (C1q and TNF related 5)
- C7 (complement C7)
- CCL21 (C-C motif chemokine ligand 21)
- CCN4 (cellular communication network factor 4)
- CD248 (CD248 molecule)
- CD34 (CD34 molecule)
- CD93 (CD93 molecule)
- CDH5 (cadherin 5)
- CFH (complement factor H)
- CFI (complement factor I)
- CLCNKB (chloride voltage-gated channel Kb)
- CLEC14A (C-type lectin domain containing 14A)
- CLEC3B (C-type lectin domain family 3 member B)
- CMKLR1 (chemerin chemokine-like receptor 1)
- COL15A1 (collagen type XV alpha 1 chain)
- COL16A1 (collagen type XVI alpha 1 chain)
- COL1A1 (collagen type I alpha 1 chain)
- COL1A2 (collagen type I alpha 2 chain)
- COL3A1 (collagen type III alpha 1 chain)
- CPED1 (cadherin like and PC-esterase domain containing 1)
- CPQ (carboxypeptidase Q)
- CUBN (cubilin)
- CYYR1 (cysteine and tyrosine rich 1)
- DCN (decorin)
- DNASE1L3 (deoxyribonuclease 1L3)
- ECM2 (extracellular matrix protein 2)
- ECSCR (endothelial cell surface expressed chemotaxis and apoptosis regulator)
- EMCN (endomucin)
- ERG (ETS transcription factor ERG)
- F13A1 (coagulation factor XIII A chain)
- FHL5 (four and a half LIM domains 5)
- FMOD (fibromodulin)
- FOLR2 (folate receptor beta)
- FOXS1 (forkhead box S1)
- GATM (glycine amidinotransferase)
- GJA4 (gap junction protein alpha 4)
- GNA14 (G protein subunit alpha 14)
- HEPH (hephaestin)
- HGF (hepatocyte growth factor)
- HNF4A (hepatocyte nuclear factor 4 alpha)
- HPN (hepsin)
- IGF1 (insulin like growth factor 1)
- IL33 (interleukin 33)
- IRAG1 (inositol 1,4,5-triphosphate receptor associated 1)
- ISLR (immunoglobulin superfamily containing leucine rich repeat)
- ITGA1 (integrin subunit alpha 1)
- ITGA9 (integrin subunit alpha 9)
- KLHDC1 (kelch domain containing 1)
- KNG1 (kininogen 1)
- LDB2 (LIM domain binding 2)
- LRRC32 (leucine rich repeat containing 32)
- LUM (lumican)
- MFAP4 (microfibril associated protein 4)
- MGP (matrix Gla protein)
- MRGPRF (MAS related GPR family member F)
- MYCT1 (MYC target 1)
- NOX4 (NADPH oxidase 4)
- NPR3 (natriuretic peptide receptor 3)
- OLFML3 (olfactomedin like 3)
- PCDH12 (protocadherin 12)
- PDE7B (phosphodiesterase 7B)
- PDGFRA (platelet derived growth factor receptor alpha)
- PDGFRB (platelet derived growth factor receptor beta)
- PEAR1 (platelet endothelial aggregation receptor 1)
- PLPP3 (phospholipid phosphatase 3)
- PLSCR4 (phospholipid scramblase 4)
- POSTN (periostin)
- PRELP (proline and arginine rich end leucine rich repeat protein)
- PTN (pleiotrophin)
- RAMP3 (receptor activity modifying protein 3)
- RERGL (RERG like)
- RGL1 (ral guanine nucleotide dissociation stimulator like 1)
- RGN (regucalcin)
- RHOJ (ras homolog family member J)
- RNASE1 (ribonuclease A family member 1, pancreatic)
- ROBO4 (roundabout guidance receptor 4)
- SERPINA5 (serpin family A member 5)
- SLC16A12 (solute carrier family 16 member 12)
- SLCO2B1 (solute carrier organic anion transporter family member 2B1)
- SPARC (secreted protein acidic and cysteine rich)
- SPARCL1 (SPARC like 1)
- SUCNR1 (succinate receptor 1)
- SYNPO2 (synaptopodin 2)
- TCF21 (transcription factor 21)
- TEK (TEK receptor tyrosine kinase)
- THSD7A (thrombospondin type 1 domain containing 7A)
- THY1 (Thy-1 cell surface antigen)
- TIE1 (tyrosine kinase with immunoglobulin like and EGF like domains 1)
- TMEM176A (transmembrane protein 176A)
- TMEM213 (transmembrane protein 213)
- TRPM3 (transient receptor potential cation channel subfamily M member 3)
- ZEB2 (zinc finger E-box binding homeobox 2)
